Organism: Homo sapiens
Source: DoRothEA, low-confidence levels D and E
Confidence scale: A (highest, curated) to E (lowest, predicted from motifs or co-expression)

Confidence E, positive mode of regulation (221):
ZNF383 UHRF2 ZNF623 ZMYM5 MPHOSPH8 KIAA1586 MED12 ZNF615 EIF2D ZNF550 CHTOP SUPT20H R3HDM2 SNRNP48 ATF7IP RSF1 KRABD4 BRD10 PIBF1 EZH1 GALK2 RANBP10 CEP295 YTHDC1 RBM41
MSL2 THAP5 IKZF5 NAPB NT5C3A ZNF836 HELQ CCNB1IP1 DPY30 ZMYM4 DCAF17 ZNF506 SNX27 ZNF654 NAP1L1 ZNF471 PRR3 FAM185A TTC33 AEBP2 INTS4 ZNF260 BTN2A1 FGFR1OP2 PNRC2
ZNF512 MED17 ZBTB26 HINFP ATAD2B RBMX2 MAX MITD1 CCDC174 ZNF616 CEP162 ZNF397 CNOT4 ZNF140 GPATCH1 IRF2 THOC1 BBS9 ATF7 ZBED11 LRRC37B SARNP ARNT ZNF254 POC1B
NCK1 ZNF571 N4BP2L1 NSD3 SMAD5 SPOP ZNF875 LRRC37A2 HSPA1B PPM1D ZNF322 TTC9C PLEKHA8 TUBD1 ALKBH1 TUBB4B SART3 ZNF343 EXOSC3 R3HCC1L CMC1 EPC1 ATF2 ZNF286A ZNF496
ZNF17 UPF3B ERCC6 ZNF510 ZNF527 ZNF721 ZNF146 ZNF621 MAML1 EMSY MORC3 ANAPC16 CWF19L2 ATG12 TRMT10B ZNF565 ZNF567 ZNF766 PEX13 WDR33 ZZZ3 ZNF585A NCOR1 MTF2 ZNF184
TRAF6 UPF2 MATR3 EED MLH3 ZNF568 ZNF677 RESF1 FAM227B ZNF250 PAPOLG ZNF548 SNAPC3 ATXN2 BRAF ST7L ZNF182 ZNF558 ZNF283 BLOC1S5 RBM5 EXD2 PARP16 SOS1 ZCCHC8
ZNF678 MT-ND5 PRPF38A NOL8 RBM4 NDE1 PHF14 CLK1 TDRD3 SRSF3 ZNF230 ALG13 GPBP1L1 KIF27 RPS6KB1 ZNF595 ELF2 SPOPL FXR1 INVS CRBN BIRC2 OARD1 SWT1 ZNF420
PHF3 ZFP62 MT-ND4 ZNF346 BTG1 FNTA ZNF638 CDKN1B KIAA0753 MCM9 ZCCHC7 MTO1 GPBP1 TBPL1 TUBB6 CTDSPL2 RBM22 ZFP14 DNAJC7 ZNF610 TXNL4B MT-ND6 S100PBP ZFP90 AFG2A
HTRA2 GKAP1 RBM12B EIF3H ZNF226 MT-CO1 ADPRM UIMC1 CCDC66 PTGR3 ZNF419 CEP97 ZNF253 ZNF563 INTS6 NDUFAF7 ZNF543 ICE2 LYSMD1 SP110 SP100

Transcription factor: ZNF227 (zinc finger protein 227)
